# vanadium ion transmembrane transporter activity

Organism: Rattus norvegicus
Source: Gene Ontology annotations
Aspect: molecular function
Evidence codes: ISO sequence orthology

Enables the transfer of vanadium (V) ions from one side of a membrane to the other.

Genes annotated directly (1):
- Slc11a2 (solute carrier family 11 member 2): enables, ISO

Identifier: GO:0015100
Parent terms: is a transition metal ion transmembrane transporter activity
